central nervous system development
Homo sapiens, Harmonizome dataset GO Biological Process Annotations 2015

The process whose specific outcome is the progression of the central nervous system over time, from its formation to the mature structure. The central nervous system is the core nervous system that serves an integrating and coordinating function. In vertebrates it consists of the brain, spinal cord and spinal nerves. In those invertebrates with a central nervous system it typically consists of a brain, cerebral ganglia and a nerve cord. (Gene Ontology, GO_0007417)

Link: http://amigo.geneontology.org/amigo/term/GO:0007417
Set type: biological process

Genes (118):
KLK6, ADORA2A, TPP1, SRC, UGT8, HPCAL4, NHLH2, ZBTB16, NHLH1, NPAS1, PSPN, PAX6, PCP4, STK4, ADAM23, IL1RAPL2, SOX3, PRKN, NDN, ALDH5A1, ROBO2, NEUROG3, CNTN6, HAPLN1, POU6F2,
ALDH3A2, PTEN, PPP1R17, STK3, HAPLN4, EIF2B2, PDGFC, ARNT2, COL2A1, LYN, JRKL, CELSR1, GRHL3, ASIC2, TAGLN3, NMUR2, ATN1, VCAN, HELT, TLX1, DCX, FYN, RNF103, CHST8, PROP1,
TIMP2, THOC6, LIG4, NES, ID3, RCAN1, COX7B, XRCC4, DMBX1, ARSB, NHEJ1, SHC3, DCLK1, NCAN, RELN, CYP26A1, POU3F3, FMR1, S100B, NRCAM, ADGRA2, TIMP4, PAX8, SH3GL3, TP53BP2,
DRP2, SHH, ELP3, NPAS2, SERPINI1, CHD7, NGFR, RPS6KA3, MAL, SNTG2, RUNX1, TLX3, MOG, SZT2, PTS, GABRA4, ADAM22, BCAN, AHI1, SH3GL1, GRIK1, RPS6KA6, HAPLN2, ACVR1B, PTPRZ1,
ATOH1, DNER, ARSA, HAPLN3, MAPK9, WWP1, CYP26C1, BTD, GSTP1, DSCAML1, B3GNT5, PDX1, NCKAP1, JARID2, NPTX1, MBP, CSK, SH3GL2
